# canonical glycolysis

Organism: Drosophila melanogaster
Source: Gene Ontology annotations
Aspect: biological process
Evidence codes: IBA biological aspect of ancestor; IGI genetic interaction; IMP mutant phenotype; ISS sequence or structural similarity

The glycolytic process that begins with the conversion of glucose to glucose-6-phosphate by glucokinase activity. Glycolytic processes are the chemical reactions and pathways resulting in the breakdown of a carbohydrate into pyruvate, with the concomitant production of a small amount of ATP.

Genes annotated directly (9):
- Ald1 (Aldolase 1): involved in, IGI with UniProtKB:P14540 PMID:8435847
- Hex-A (Hexokinase A): involved in, IMP PMID:17159148
- Pfk (Phosphofructokinase): involved in, ISS; IBA
- Pgi (Phosphoglucose isomerase): involved in, IMP PMID:17159148
- Pgk (Phosphoglycerate kinase): involved in, IMP PMID:37011211
- Pglym78 (Phosphoglyceromutase 78): involved in, IMP PMID:24191061; IBA
- Pglym87 (Phosphoglyceromutase 87): involved in, ISS; IBA
- PyK (Pyruvate kinase): involved in, IMP PMID:17159148; IMP PMID:37792629
- Tpi (Triose phosphate isomerase): involved in, IMP PMID:17159148

Genes annotated directly: involved in, ISS (8):
CG7059, CG9010, CG9961, Eno, Gapdh1, Gapdh2, Hex-C, Hex-t2

Identifier: GO:0061621
Parent terms: is a glucose catabolic process; is a glycolytic process through glucose-6-phosphate
